microRNA set: SNAP47-AS1
Species: Homo sapiens
Database: miEAA, NPInter precursor

microRNAs (1):
hsa-mir-210
